Organism: Homo sapiens
Source: Enrichr library GlyGen Glycosylated Proteins 2022
Set type: proteins carrying a glycan
Resource: https://www.glygen.org/

Genes (14):
- ALPI (alkaline phosphatase, intestinal)
- CGA (glycoprotein hormones, alpha polypeptide)
- CGB3 (chorionic gonadotropin subunit beta 3)
- EPO (erythropoietin)
- F10 (coagulation factor X)
- IFNG (interferon gamma)
- LCAT (lecithin-cholesterol acyltransferase)
- NAGA (alpha-N-acetylgalactosaminidase)
- ORM2 (orosomucoid 2)
- PLG (plasminogen)
- PSAP (prosaposin)
- REN (renin)
- SELL (selectin L)
- VWF (von Willebrand factor)

Set: G29857RC
